# regulation of protein catabolic process

Organism: Aspergillus nidulans FGSC A4
Source: Gene Ontology annotations
Aspect: biological process
Evidence codes: IEA electronic annotation

Any process that modulates the frequency, rate or extent of the chemical reactions and pathways resulting in the breakdown of a protein by the destruction of the native, active configuration, with or without the hydrolysis of peptide bonds.

Genes annotated directly (3):
- ANIA_10337 (proteasome regulatory particle lid subunit RPN3): involved in, IEA
- ANIA_01700 (proteasome regulatory particle base subunit RPN2): involved in, IEA
- ANIA_10020 (proteasome regulatory particle base subunit RPN1): involved in, IEA

Further genes annotated to more specific terms (14):
ANIA_10138, ANIA_11102, rpt1, ANIA_02213, ANIA_02965, creC, ANIA_06915, ANIA_02861, ANIA_01982, ANIA_00814, hulA, ANIA_07554, ANIA_10722, ANIA_00819

Identifier: GO:0042176
Synonyms: regulation of cellular protein breakdown; regulation of cellular protein catabolic process; regulation of cellular protein catabolism; regulation of cellular protein degradation; regulation of protein breakdown; regulation of protein catabolism
Parent terms: is a regulation of catabolic process; is a regulation of protein metabolic process
Regulates: regulates protein catabolic process
Child terms with annotated genes: negative regulation of protein catabolic process (4); positive regulation of protein catabolic process (8); regulation of proteasomal protein catabolic process (10); regulation of ubiquitin-dependent protein catabolic process (9)
